# thoracoschisis

Organism: Mus musculus
Source: Mouse Genome Informatics, Mammalian Phenotype annotations of single-gene genotypes

congenital fissure of the chest wall

Genes whose perturbation gives this phenotype (18):
- Adamts3 (ADAM metallopeptidase with thrombospondin type 1 motif 3): Adamts3<tm1b(KOMP)Wtsi>/Adamts3<tm1b(KOMP)Wtsi>
- Atg16l1 (autophagy related 16 like 1): Atg16l1<tm1a(EUCOMM)Wtsi>/Atg16l1<tm1a(EUCOMM)Wtsi>
- B9d2 (B9 protein domain 2): B9d2<tm1a(EUCOMM)Wtsi>/B9d2<tm1a(EUCOMM)Wtsi>
- Brd2 (bromodomain containing 2): Brd2<em1(IMPC)Wtsi>/Brd2<em1(IMPC)Wtsi>
- Cfap53 (cilia and flagella associated protein 53): Cfap53<em1(IMPC)Wtsi>/Cfap53<em1(IMPC)Wtsi>
- Col4a2 (collagen, type IV, alpha 2): Col4a2<em1(IMPC)Wtsi>/Col4a2<em1(IMPC)Wtsi>
- Dhx35 (DEAH-box helicase 35): Dhx35<tm1b(EUCOMM)Wtsi>/Dhx35<tm1b(EUCOMM)Wtsi>
- H13 (histocompatibility 13): H13<tm1b(KOMP)Wtsi>/H13<tm1b(KOMP)Wtsi>
- Morc2a (microrchidia 2A): Morc2a<em1(IMPC)Wtsi>/Morc2a<em1(IMPC)Wtsi>
- Npat (nuclear protein in the AT region): Npat<tm1b(EUCOMM)Wtsi>/Npat<tm1b(EUCOMM)Wtsi>
- Nsun2 (NOL1/NOP2/Sun domain family member 2): Nsun2<tm1a(EUCOMM)Wtsi>/Nsun2<tm1a(EUCOMM)Wtsi>
- Prmt7 (protein arginine N-methyltransferase 7): Prmt7<tm1a(EUCOMM)Wtsi>/Prmt7<tm1a(EUCOMM)Wtsi>
- Psph (phosphoserine phosphatase): Psph<tm1a(EUCOMM)Hmgu>/Psph<tm1a(EUCOMM)Hmgu>
- Rpgrip1l (Rpgrip1-like): Rpgrip1l<tm1a(EUCOMM)Wtsi>/Rpgrip1l<tm1a(EUCOMM)Wtsi>
- Sh3pxd2a (SH3 and PX domains 2A): Sh3pxd2a<tm1b(EUCOMM)Wtsi>/Sh3pxd2a<tm1b(EUCOMM)Wtsi>
- Smg9 (SMG9 nonsense mediated mRNA decay factor): Smg9<tm1b(EUCOMM)Wtsi>/Smg9<tm1b(EUCOMM)Wtsi>
- Syt1 (synaptotagmin I): Syt1<tm1a(EUCOMM)Wtsi>/Syt1<tm1a(EUCOMM)Wtsi>
- Trappc9 (trafficking protein particle complex 9): Trappc9<tm1a(EUCOMM)Wtsi>/Trappc9<tm1a(EUCOMM)Wtsi>

Identifier: MP:0008923
Parent terms: is a abnormal body wall morphology
